Relations of Homo sapiens TCEA1 in curated interaction databases, through Pathway Commons

TCEA1 interacts with ACE2 (BioGRID) [PMID 34709727]; AHCY (IntAct) [PMID 28877994]; ANKRD49 (BioGRID) [PMID 33961781]; APP (BioGRID) [PMID 21832049]; AR (BioGRID) [PMID 35785414]; ARFGAP1 (BioGRID) [PMID 26344197]; ATP5PB (BioGRID) [PMID 33961781]; BAP1 (BioGRID) [PMID 35446349]; BCCIP (BioGRID) [PMID 22863883]; BRD4 (BioGRID) [PMID 32416067, 35987950]; BROX (IntAct/BioGRID) [PMID 28514442, 33961781]; CCNT1 (IntAct/DIP) [PMID 20562857]; CDC73 (IntAct/BioGRID) [PMID 20178742]; CDK7 (BioGRID) [PMID 9305922, 26186194]; CDK8 (BioGRID) [PMID 9305922, 10454562]; CDK9 (IntAct/DIP/BioGRID) [PMID 20562857, 21127351]; CFTR (IntAct) [PMID 29924966]; CHORDC1 (BioGRID) [PMID 22863883]; CIR1 (HPRD) [PMID 11591653]; CSE1L (BioGRID) [PMID 22863883]; CST1 (BioGRID) [PMID 36369321]; CTDP1 (BioGRID/HPRD) [PMID 9765293]; CTR9 (IntAct/BioGRID) [PMID 20178742]; CTTN (IntAct) [PMID 28877994]; CYP1A1 (IntAct/BioGRID) [PMID 26186194, 28514442].
TCEA1 interacts with DDA1 (BioGRID) [PMID 37689310]; DDX24 (BioGRID) [PMID 35864588]; DDX46 (BioGRID) [PMID 17643375]; DDX5 (BioGRID) [PMID 17643375]; DHX15 (DIP) [PMID 18562274]; DNAJB6 (BioGRID) [PMID 33961781]; DSTYK (BioGRID) [PMID 33961781]; DUS3L (BioGRID) [PMID 26344197]; DUSP19 (IntAct/BioGRID) [PMID 26186194, 28514442]; EAF2 (HPRD) [PMID 12761297]; EEA1 (BioGRID) [PMID 35831314]; EED (IntAct/BioGRID) [PMID 26496610]; EP300 (BioGRID) [PMID 33742100]; ERCC2 (IntAct/DIP) [PMID 27193682]; ERCC3 (IntAct/DIP/BioGRID) [PMID 18562274, 27193682, 35831314]; EZH2 (BioGRID) [PMID 27634302]; FGB (IntAct/BioGRID) [PMID 28514442]; FSD1 (BioGRID) [PMID 26186194]; G3BP1 (BioGRID) [PMID 26777405]; G6PC3 (BioGRID) [PMID 33961781]; GPKOW (IntAct/BioGRID) [PMID 32296183]; GPR21 (IntAct/BioGRID) [PMID 28514442]; GRHL2 (BioGRID) [PMID 35831314]; GTF2A1 (IntAct/DIP) [PMID 27193682]; GTF2A2 (IntAct/DIP) [PMID 27193682].
TCEA1 interacts with GTF2B (IntAct/DIP/BioGRID) [PMID 9305922, 10454562, 18562274, 27193682]; GTF2E1 (IntAct/DIP/BioGRID/HPRD) [PMID 9305922, 10454562, 27193682, 35831314]; GTF2E2 (IntAct/DIP/BioGRID) [PMID 27193682, 35831314]; GTF2F1 (IntAct/DIP/BioGRID) [PMID 9305922, 10454562, 27193682, 35831314]; GTF2F2 (IntAct/DIP/BioGRID) [PMID 9305922, 18562274, 27193682]; GTF2H1 (DIP/BioGRID) [PMID 9305922, 9765293, 10454562, 18562274]; GTF2H2 (IntAct/DIP) [PMID 27193682]; GTF2H3 (IntAct/DIP) [PMID 27193682]; GTF2H4 (IntAct/DIP) [PMID 27193682]; GTF2H5 (IntAct/DIP) [PMID 27193682]; HEXIM1 (IntAct/DIP) [PMID 20562857]; HSD3B2 (IntAct/BioGRID) [PMID 28514442]; INTS1 (DIP/BioGRID) [PMID 17643375, 18562274]; INTS10 (DIP) [PMID 18562274]; INTS12 (DIP) [PMID 18562274]; INTS2 (DIP) [PMID 18562274]; INTS6 (DIP) [PMID 18562274]; IWS1 (HPRD) [PMID 16648364]; KIF23 (BioGRID) [PMID 26344197]; KLHL20 (IntAct/BioGRID) [PMID 26186194, 28514442]; LARP7 (IntAct/DIP) [PMID 20562857]; LDHA (BioGRID) [PMID 22863883]; LEO1 (IntAct/BioGRID) [PMID 20178742]; MAPT (IntAct) [PMID 26269332]; MCM2 (BioGRID) [PMID 10454562].
TCEA1 interacts with MCM3 (BioGRID) [PMID 10454562]; MCM5 (BioGRID) [PMID 10454562]; MED17 (DIP/BioGRID) [PMID 18562274, 33961781]; MED20 (IntAct/BioGRID) [PMID 25281560]; MED23 (IntAct/BioGRID) [PMID 25281560]; MED26 (BioGRID) [PMID 21729782]; MED27 (DIP) [PMID 18562274]; MED4 (IntAct/BioGRID) [PMID 25281560]; METTL16 (BioGRID) [PMID 26344197]; MRPS11 (IntAct/BioGRID) [PMID 28514442]; NAA16 (BioGRID) [PMID 22939629]; NAPA (IntAct) [PMID 28877994]; NAPG (IntAct) [PMID 28877994]; NAPRT (BioGRID) [PMID 26344197]; NELFA (DIP) [PMID 18562274]; NELFB (DIP) [PMID 18562274]; NELFCD (DIP) [PMID 18562274]; NELFE (DIP) [PMID 18562274]; NFATC2IP (BioGRID) [PMID 26344197]; NFKBIA (IntAct/BioGRID) [PMID 26186194, 28514442]; OTUB1 (IntAct/BioGRID) [PMID 26752685]; PAF1 (IntAct/BioGRID) [PMID 20178742, 21596312]; PGD (BioGRID) [PMID 22863883]; PHGDH (IntAct) [PMID 28877994]; PLEKHA7 (IntAct) [PMID 28877994].
TCEA1 interacts with POLR2A (IntAct/DIP/BioGRID/HPRD) [PMID 9305922, 9765293, 12914699, 16916636, 17643375, 18562274 and 5 more]; POLR2B (IntAct/DIP/BioGRID) [PMID 17643375, 18562274, 27193682]; POLR2C (IntAct/DIP/BioGRID) [PMID 18562274, 27193682]; POLR2D (IntAct/DIP) [PMID 27193682]; POLR2E (IntAct/DIP) [PMID 18562274, 27193682]; POLR2F (IntAct/DIP) [PMID 20178742, 27193682]; POLR2G (IntAct/DIP/BioGRID) [PMID 26496610, 27193682]; POLR2H (IntAct/DIP) [PMID 18562274, 27193682]; POLR2I (IntAct/DIP) [PMID 27193682]; POLR2J (IntAct/DIP) [PMID 18562274, 27193682]; POLR2K (IntAct/DIP) [PMID 27193682]; POLR2L (IntAct/DIP) [PMID 27193682]; PRKN (BioGRID) [PMID 32929329]; PRMT5 (DIP) [PMID 18562274]; PTCRA (IntAct/BioGRID) [PMID 26186194, 28514442]; RBM25 (BioGRID) [PMID 22939629]; RECQL5 (DIP) [PMID 18562274]; REXO1 (HPRD) [PMID 12943681]; RIGI (BioGRID) [PMID 32513696]; RPN1 (IntAct) [PMID 28877994]; RPRD1B (IntAct) [PMID 28877994]; RPSA (IntAct) [PMID 28877994]; RRBP1 (IntAct) [PMID 28877994]; RSPRY1 (IntAct) [PMID 28877994]; RTF1 (IntAct/BioGRID) [PMID 20178742].
TCEA1 interacts with SAFB (IntAct) [PMID 28877994]; SDC4 (IntAct) [PMID 28877994]; SEC13 (IntAct) [PMID 28877994]; SEC23A (IntAct) [PMID 28877994]; SEC23B (IntAct) [PMID 28877994]; SEC24C (IntAct) [PMID 28877994]; SEH1L (IntAct) [PMID 28877994]; SEMA7A (IntAct) [PMID 28877994]; SEPHS1 (IntAct) [PMID 28877994]; SEPTIN2 (IntAct) [PMID 28877994]; SEPTIN7 (IntAct) [PMID 28877994]; SERPINH1 (IntAct) [PMID 28877994]; SET (IntAct) [PMID 28877994]; SETD1A (IntAct) [PMID 28877994]; SETD3 (BioGRID) [PMID 35831314]; SF1 (IntAct) [PMID 28877994]; SF3A1 (BioGRID) [PMID 17643375]; SF3B2 (BioGRID) [PMID 17643375, 22939629]; SF3B3 (BioGRID) [PMID 17643375]; SFPQ (IntAct) [PMID 28877994]; SGF29 (IntAct) [PMID 28877994]; SGTA (IntAct) [PMID 28877994]; SH3GL1 (IntAct) [PMID 28877994]; SH3KBP1 (IntAct) [PMID 28877994]; SHKBP1 (IntAct) [PMID 28877994].
TCEA1 interacts with SIPA1L3 (IntAct) [PMID 28877994]; SKIC8 (IntAct/BioGRID) [PMID 20178742]; SLBP (IntAct) [PMID 28877994]; SLC25A32 (IntAct/BioGRID) [PMID 26186194, 28514442]; SLC38A7 (IntAct/BioGRID) [PMID 28514442]; SLFN11 (BioGRID) [PMID 33536335]; SMN1 (IntAct) [PMID 28877994]; SMN2 (IntAct) [PMID 28877994]; SMTN (IntAct) [PMID 28877994]; SNRNP200 (BioGRID) [PMID 17643375]; SNRNP40 (BioGRID) [PMID 37689310]; SNRNP70 (IntAct) [PMID 28877994]; SNW1 (IntAct) [PMID 28877994]; SNX9 (IntAct) [PMID 28877994]; SORBS1 (IntAct) [PMID 28877994]; SORBS2 (IntAct) [PMID 28877994]; SORD (BioGRID) [PMID 22863883]; SPINT1 (IntAct) [PMID 28877994]; SPTAN1 (IntAct) [PMID 28877994]; SPTBN1 (IntAct) [PMID 28877994]; SQSTM1 (IntAct) [PMID 28877994]; SRC (IntAct) [PMID 28877994]; SRRM2 (IntAct) [PMID 28877994]; SRRT (IntAct) [PMID 28877994]; SSR1 (IntAct) [PMID 28877994].
TCEA1 interacts with STAU1 (BioGRID) [PMID 36232890]; STOML2 (IntAct) [PMID 28877994]; STON2 (IntAct) [PMID 28877994]; SUPT5H (DIP) [PMID 18562274]; SUPT6H (DIP/BioGRID) [PMID 17643375, 18562274]; TAF6 (BioGRID) [PMID 35831314]; TBP (IntAct/DIP/BioGRID) [PMID 9305922, 10454562, 20562857, 27193682]; TBX5 (BioGRID) [PMID 35182466]; TCEA2 (BioGRID) [PMID 17643375, 33961781]; TCEA3 (BioGRID) [PMID 33961781]; TP53 (BioGRID) [PMID 35831314]; TRIM67 (BioGRID) [PMID 36215168]; TRMT1L (BioGRID) [PMID 26344197]; TULP3 (BioGRID) [PMID 33187986]; U2AF2 (IntAct/DIP) [PMID 20562857]; UBAC1 (BioGRID) [PMID 22939629]; UBE2O (BioGRID) [PMID 36273042]; UBR5 (BioGRID) [PMID 17643375, 21127351]; USP47 (IntAct/BioGRID) [PMID 28514442]; ZBTB2 (BioGRID) [PMID 33961781]; ZDHHC5 (IntAct) [PMID 31402609]; ZMAT2 (BioGRID) [PMID 26344197]; ZRANB1 (BioGRID) [PMID 35944360].